# 9+2 motile cilium

Organism: Mus musculus
Source: miEAA, miRPathDB GO Cellular component mature

microRNAs (2):
mmu-miR-142a-5p mmu-miR-186-5p
